TG(20:1(11Z)/o-18:0/20:4(8Z,11Z,14Z,17Z))
Homo sapiens, Harmonizome dataset HMDB Metabolites of Enzymes

Link: http://www.hmdb.ca/metabolites/HMDB50865
Set type: metabolite
Association: protein-metabolite associations by manual literature curation
Measurement: association by literature curation

Genes (34):
APOA1, APOA4, APOA5, APOB, APOC3, APOE, CD36, CEL, CES1, CETP, CPT1A, CPT1B, CPT2, DGAT1, DGAT2, LIPA, LIPC, LIPE, LIPF, LIPG, LPL, MGLL, MOGAT1, MOGAT2, MOGAT3,
MTTP, P4HB, PLB1, PNLIP, PNLIPRP1, PNLIPRP2, PNPLA3, PNPLA4, SLC27A1
